microRNA set: myofibril
Species: Mus musculus
Database: miEAA, miRPathDB GO Cellular component mature

microRNAs (1):
- mmu-miR-2861
